Organism: Sus scrofa
Source: Gene Ontology annotations
Aspect: cellular component
Evidence codes: IEA electronic annotation; ISS sequence or structural similarity

Genes annotated directly (2):
- TLR9 (toll like receptor 9): located in, ISS; IEA
- RAP2B (RAP2B, member of RAS oncogene family): located in, ISS

Genes annotated directly: located in, IEA (5):
RAP2A, RASEF, RUFY4, SMPD1, TPCN1

Further genes annotated to more specific terms (6):
ABCB6, RNF167, SLC15A4, STING1, TASL, TPCN2

GO term: endolysosome
An transient hybrid organelle formed by fusion of a late endosome with a lysosome, and in which active degradation takes place.
Identifier: GO:0036019
Parent terms: is a lysosome; is a endosome
Child terms with annotated genes: endolysosome membrane (6)
